# transaldolase deficiency

Organism: Homo sapiens
Source: GenCC gene-disease validity submissions

Genes (1):
- TALDO1 (transaldolase 1): moderate (autosomal recessive, Ambry Genetics); strong (autosomal recessive, Labcorp Genetics (formerly Invitae)) PMID:11283793 PMID:17003133; supportive (autosomal recessive, Orphanet) PMID:23315216; strong (autosomal recessive, PanelApp Australia) PMID:26238251 PMID:35186000; 1 more

Identifier: MONDO:0011624
